# vascular disease

Organism: Mus musculus
Source: Rat Genome Database disease ontology annotations
Further genes annotated only to more specific terms: 2778
Evidence codes: IEP expression pattern; IMP mutant phenotype; ISO sequence orthology

A cardiovascular system disease that primarily affects the blood vessels which includes the arteries, veins and capillaries that carry blood to and from the heart.

Genes annotated directly (27):
- Adipoq (adiponectin, C1Q and collagen domain containing): ISO PMID:17893004
- Adm2 (adrenomedullin 2): ISO from CTD PMID:19910445
- Agt (angiotensinogen): ISO from CTD PMID:29706566
- Ahr (aryl-hydrocarbon receptor): ISO from CTD PMID:25482063
- Aldh2 (aldehyde dehydrogenase 2, mitochondrial): ISO from CTD PMID:18596060
- Cps1 (carbamoyl-phosphate synthetase 1): ISO PMID:14718356
- Epo (erythropoietin): ISO from CTD PMID:25013951
- Fbln5 (fibulin 5): ISO from CTD PMID:12189163
- Fgf21 (fibroblast growth factor 21): ISO from CTD PMID:29706566
- Gcg (glucagon): ISO from CTD PMID:10464538
- Glo1 (glyoxalase 1): ISO PMID:18079478
- Hgf (hepatocyte growth factor): ISO from CTD PMID:15071489
- Ikbkb (inhibitor of kappaB kinase beta): ISO from CTD PMID:29036520
- Il15 (interleukin 15): IEP PMID:16321364
- Il1rn (interleukin 1 receptor antagonist): ISO PMID:22081301
- Lgals3 (lectin, galactose binding, soluble 3): ISO from CTD PMID:27870162
- Mthfr (methylenetetrahydrofolate reductase): ISO from CTD PMID:19646848
- Myl9 (myosin, light polypeptide 9, regulatory): ISO from CTD PMID:18511912
- Mylk (myosin, light polypeptide kinase): ISO from CTD PMID:18511912
- Pkd2 (polycystin 2, transient receptor potential cation channel): ISO from CTD PMID:25013951
- Pros1 (protein S (alpha)): IMP PMID:19729839
- Ptpn11 (protein tyrosine phosphatase, non-receptor type 11): ISO from ClinVar PMID:11992261
- Slc12a3 (solute carrier family 12, member 3): ISO from CTD PMID:23348737
- Sod2 (superoxide dismutase 2, mitochondrial): ISO from CTD PMID:18596060
- Timp1 (tissue inhibitor of metalloproteinase 1): ISO from CTD PMID:17569694; ISO PMID:17569694
- Tnf (tumor necrosis factor): ISO from CTD PMID:14965870
- Vkorc1 (vitamin K epoxide reductase complex, subunit 1): ISO from CTD PMID:16549638

Genes annotated directly: ISO from ClinVar (4):
- Bptf (bromodomain PHD finger transcription factor)
- Rai1 (retinoic acid induced 1)
- Eef1a2 (eukaryotic translation elongation factor 1 alpha 2)
- Hivep2 (human immunodeficiency virus type I enhancer binding protein 2)

Identifier: DOID:178
Synonyms: vascular diseases; vascular disorder; vascular tissue disease
Parent terms: is a cardiovascular system disease
Child terms with annotated genes: artery disease (1847); ischemic colitis (2); thrombosis (147); STING-associated vasculopathy with onset in infancy (1); retinal vasculopathy with cerebral leukodystrophy (2); hereditary arterial and articular multiple calcification syndrome (15); anterior ischemic optic neuropathy (12); varicocele (12); capillary disease (46); cholesterol embolism (2); retinal vascular disease (209); angiodysplasia (1); hepatic vascular disease (80); ischemia (1524); peripheral vascular disease (378); scimitar syndrome (7); vascular hemostatic disease (269); cerebrovascular disease (1059); compartment syndrome (2); vasculitis (172); vein disease (135); Superior Vena Cava Syndrome (1); Vascular System Injuries (18); Embolism and Thrombosis (179); Aneurysm (185); Vascular Neoplasms (1); Arterial Injury (77); Pontine Microangiopathy and Leukoencephalopathy, Autosomal Dominant (2); Reperfusion Injury (846); Angiomatosis (16); Mesenteric Ischemia (4); Veno-Occlusive Disease (12); Vascular Fistula (15); Spontaneous Coronary Artery Dissection (3); Spinal Cord Vascular Diseases (16); Vascular Tissue Neoplasms (241); Myocardial Ischemia (964); Hyperemia (17); vascular skin disease (176)
